Organism: Danio rerio
Source: Alliance of Genome Resources curated wild-type expression
Aspect: zebrafish anatomy

Genes expressed here (11):
- acana (aggrecan a): (Larval:Day 5, RNA in situ) PMID:15003632
- bmper (BMP binding endothelial regulator): (Larval:Day 5, RNA in situ) PMID:19161246; (Larval:Day 4, RNA in situ) PMID:19161246
- col10a1a (collagen, type X, alpha 1a): (Larval:Day 5, RNA in situ) PMID:20226781; (Larval:Day 5, RNA in situ) PMID:23159952; 2 more
- ihha (Indian hedgehog signaling molecule a): (Larval:Day 6, RNA in situ) PMID:16292774
- ihhb (Indian hedgehog signaling molecule b): (Larval:Day 6, RNA in situ) PMID:16292774
- lmna (lamin A): (Larval:Protruding-mouth, RNA in situ) PMID:21479207
- mmp9 (matrix metallopeptidase 9): (Juvenile:Days 45-89, RNA in situ) PMID:30785394; (Juvenile:Days 30-44, RNA in situ) PMID:30785394
- runx2a (RUNX family transcription factor 2a): (Larval:Day 4, RNA in situ) PMID:19161246; (Larval:Protruding-mouth, RNA in situ) PMID:19161246; 1 more
- runx2b (RUNX family transcription factor 2b): (Larval:Protruding-mouth, RNA in situ) PMID:15894389
- sp7 (Sp7 transcription factor): (Larval:Day 5, RNA in situ) PMID:19161246; (Larval:Day 4, RNA in situ) PMID:19161246
- spp1 (secreted phosphoprotein 1): (Larval:Day 5, RNA in situ) PMID:24402279

Structure: ceratohyal bone
Endochondral bone that is bilaterally paired and articulates with the hypohyal cartilage or bone, dorsal and ventral hypohyals, and epihyal posteriorly. The ceratohyal bone begins as a ossification in the anterior portion of the ceratohyal cartilage (4.6 mm NL). The posterior end broadens and meets the epihyal in a pad of cartilage. The anterior end broadens and terminates in two heads (8.8 mm). The anterodorsal head forms a synchondrosis with the dorsal hypohyal and the anteroventral head forms a synchondrosis with the ventral hypohyal. All of the branchiostegal rays articulate with the ventral edge of the ceratohyal.
Identifier: ZFA:0000578
Synonyms: anterior ceratohyal; ceratohyal anterior; rostral ceratohyal
Parent terms: is a endochondral bone; part of ventral hyoid arch
